# TG(18:3(6Z,9Z,12Z)/24:1(15Z)/20:5(5Z,8Z,11Z,14Z,17Z))

Organism: Homo sapiens
Source: Harmonizome dataset HMDB Metabolites of Enzymes
Set type: metabolite
Association: protein-metabolite associations by manual literature curation
Measurement: association by literature curation

Genes (34):
APOA1 APOA4 APOA5 APOB APOC3 APOE CD36 CEL CES1 CETP CPT1A CPT1B CPT2 DGAT1 DGAT2 LIPA LIPC LIPE LIPF LIPG LPL MGLL MOGAT1 MOGAT2 MOGAT3
MTTP P4HB PLB1 PNLIP PNLIPRP1 PNLIPRP2 PNPLA3 PNPLA4 SLC27A1

Link: http://www.hmdb.ca/metabolites/HMDB53051
